HOXD11 (homeobox D11)
Homo sapiens, ChEA3 tissue library, other lower GI

Content: genes co-expressed with the factor in samples of this tissue

Co-expressed genes (300):
FKBP7, LY6E, EMP3, GYPC, PLPP1, SELENOM, FXYD5, PDLIM2, ADISSP, ST6GALNAC4, TMEM256-PLSCR3, GLIPR2, TGFB1I1, CD248, OLFML3, TSPAN4, SERPINF1, PKIG, PCOLCE, ADRA2C, FOXL2, PRAF2, CARD9, IFI27L2, COX7A1,
CDIP1, APOC1, ISLR, RP11-231P20.6, SYNGR1, FHL3, COPZ2, OSR2, THY1, PTN, CDKN2C, RTL8C, LDOC1, CAVIN3, GPX7, CALHM2, RBP1, FKBP11, RAB3IL1, LINC02572, FXYD1, APOD, RAMP1, RAB34, SNHG32,
KLK8, AC027612.6, SEC61B, VAMP5, CPZ, RARRES2, WNT2, SHISA4, TCEAL4, PPP1R14A, F10, TWIST2, RTN2, PDE4A, MAP7D3, S100A4, RIN1, HAND2, RTL8B, EFEMP2, C1QTNF1, ASPHD1, SHMT2, UBE2L6, PDLIM4,
REXO2, TCEAL3, FABP5, OSBPL5, CCDC184, CNRIP1, NOB1, TCEAL1, APBB1, RPL37A, ZNF581, PLCD1, VASN, CUEDC2, CDC42EP2, PINLYP, IGFBP6, CLIP3, CSDC2, STMN3, REM1, CPT1C, GPC1, NIFK, RNF25,
KCNK4, GPX8, P3H3, NXN, KCTD17, HCFC1R1, CCDC28B, PLPPR2, DTX1, A1BG, METAP1D, HOXA10, PEMT, S100A3, GAL3ST4, PROCR, STRA6, ABHD8, MAGEH1, STAR, CNN2, FAH, TLE4, KIF26A, TAFA5,
TSPAN9, S100A6, TMEM39B, WNT4, RPLP2, NT5C3B, GSTM5, MPV17, NPM3, LRPAP1, PLPP7, EXOSC7, CYP11A1, SRRM3, CDK4, ALKBH2, FZD2, RP11-196G11.1, RAB7B, POMGNT2, RPL22L1, HAAO, ZNF385A, EBF4, SNAPC2,
FNDC4, KCNIP3, NPC2, DLGAP4, MAMSTR, MMP17, SNAP47, TCF7L2, DCTN3, PPIC, SNX8, IFITM1, OXA1L, RPL10, TCEAL8, UROD, AP2A1, TMEM204, SPON2, RPL36A, IFITM2, IFITM3, EHD2, MANBAL, RARG,
APEX1, CORO2B, NRM, NAT14, MFGE8, EFS, C1QTNF6, CZIB, NR2F1, G6PD, BRF2, STING1, EXOSC1, YIF1A, CENPO, COLEC11, MARVELD1, DNAJC12, TUBG2, FIBP, HSPB2-C11orf52, DYRK4, DDAH2, THG1L, CTSF,
CARD16, HVCN1, RPL35A, AIP, MXRA8, ECSIT, SLC2A8, EBF1, RPS15A, APOBEC3C, FGD1, TMEM14A, EXOSC5, CCDC85B, MRPS6, NTMT1, TUBB3, RPS27, RBMX2, NFKBIL1, SLC45A1, NRSN2, TMED1, NDN, CNPY4,
AVPI1, MYG1, SSC5D, DOLK, PTH1R, CLEC11A, NACAD, MRPL32, DNAJC18, CD99, RRAS, SNX21, RTL8A, MAD2L2, EVA1B, B4GAT1, GPBAR1, EEF1AKMT1, ZC3HC1, SYTL4, SLC15A3, NUDT1, RPLP1, RPL7AP8, EPHB6,
RPL39L, UBTD1, ERCC1, NEFM, TOP1MT, SERPINH1, GPR137, TMEM14C, C14orf119, TRIAP1, PLEKHA4, BMP1, ITGB1BP1, ASIP, BPIFA2, NUMBL, HSPB2, HSPB6, FBLN7, MRPL11, ANKRD13B, PODNL1, POLR1H, RPL24P4, KLK6,
B3GAT3, STX8, NDUFAF2, AC012314.1, AC012314.2, AC012314.3, AC012314.4, AC012314.5, AC012314.6, TCEA2, CAMLG, WASHC3, MSC, GLMP, RPL32, CDC42EP1, RPS8, SAMD11, TIMP1, DPM2, STX10, PRCC, CLEC3B, NXT1, MRPS14
